Organism: Homo sapiens
Source: miEAA, miRPathDB GO Biological process mature

microRNAs (1):
hsa-miR-487b-3p

microRNA set: negative regulation of fibroblast growth factor receptor signaling pathway
